mitochondrial large ribosomal subunit binding
Danio rerio, Gene Ontology annotations

Binding to a mitochondrial large ribosomal subunit.

Identifier: GO:0140978
Synonyms: mitochondrial ribosomal large subunit binding
Parent terms: is a ribosomal large subunit binding; is a mitochondrial ribosome binding
Aspect: molecular function
Evidence codes: IBA biological aspect of ancestor

Genes annotated directly (1):
- malsu1 (mitochondrial assembly of ribosomal large subunit 1): enables, IBA
